positive regulation of organelle assembly
Sus scrofa, Gene Ontology annotations

Any process that activates or increases the frequency, rate or extent of organelle assembly.

Identifier: GO:1902117
Synonyms: up regulation of organelle assembly; up-regulation of organelle assembly; upregulation of organelle assembly
Parent terms: is a positive regulation of organelle organization; is a positive regulation of cellular component biogenesis; is a regulation of organelle assembly
Regulates: positively regulates organelle assembly
Child terms with annotated genes: positive regulation of cytoplasmic mRNA processing body assembly (4); positive regulation of cilium assembly (24); positive regulation of centriole replication (10); positive regulation of cytoplasmic stress granule assembly (1); positive regulation of extracellular exosome assembly (2); positive regulation of spindle assembly (5); positive regulation of autophagosome assembly (20)
Aspect: biological process
Evidence codes: IEA electronic annotation

Genes annotated directly (3):
- CEP120 (centrosomal protein 120): involved in, IEA
- CPAP (centrosome assembly and centriole elongation protein): involved in, IEA
- STX18 (syntaxin 18): involved in, IEA

Further genes annotated to more specific terms (62):
ARHGAP35, ATG2A, ATM, CAPRIN1, CCDC15, CCDC88A, CCP110, CEP135, CEP295, CHEK2, CNOT1, CNOT6, CROCC, CUL3, DYNC1H1, ELAPOR1, FUZ, GPSM2, HAP1, IFT20, KCTD10, LRSAM1, MAPK15, MARK4, MNS1,
NUMA1, NUP62, PAN2, PAN3, PIP4K2A, PIP4K2B, PIP4K2C, POC1B, PPP1R35, RAB11FIP3, RAB3GAP1, RAB3GAP2, RABL3, RALB, RBX1, SASS6, SAXO1, SDC1, SDC4, SEPTIN7, SEPTIN9, SH3GLB1, SNX18, SNX30, SNX4,
SNX7, SPAG5, STIL, TAPT1, TMEM216, TRIM32, USP33, VPS4B, WDR45, WIPI1, WRAP73, ZMYND10
